Organism: Homo sapiens
Source: Harmonizome dataset DisGeNET Gene-Disease Associations
Set type: disease
Association: gene-disease associations curated from genetic association studies
Measurement: genetic association by data aggregation from genome-wide association and other genetic association studies

Genes (18):
CCR6 CD55 CST3 CTNNB1 DVL1 HNF1B INVS KRT20 MMD MS4A1 NAGLU NBAS NFE2L2 RAPGEF5 SCN7A TGFB1 UMOD WDR19

Gene set: Chronic Interstitial Nephritis
Link: https://www.disgenet.org/browser/0/1/0/C0238304
